nuclear outer membrane-endoplasmic reticulum membrane network
Nakaseomyces glabratus CBS 138, Gene Ontology annotations

The continuous network of membranes encompassing the nuclear outer membrane and the endoplasmic reticulum membrane.

Identifier: GO:0042175
Synonyms: nuclear membrane-endoplasmic reticulum continuum; nuclear membrane-ER network
Parent terms: is a membrane; part of endomembrane system
Child terms with annotated genes: endoplasmic reticulum membrane (24)
Aspect: cellular component
Evidence codes: IEA electronic annotation

Genes annotated directly (2):
- ERG9 (bifunctional farnesyl-diphosphate farnesyltransferase/squalene synthase): located in, IEA
- HMG1 (hydroxymethylglutaryl-CoA reductase (NADPH) HMG1): located in, IEA

Further genes annotated to more specific terms (23):
CAGL0A04191g, CAGL0C03069g, CAGL0F03597g, CAGL0G01188g, CAGL0H00220g, CAGL0H01485g, CAGL0H04543g, CAGL0H05731g, CAGL0H06919g, CAGL0H07117g, CAGL0I00330g, CAGL0I04312g, CAGL0K04147g, CAGL0K12760g, CAGL0L02343g, CAGL0L07216g, CAGL0M00220g, CAGL0M08448g, CWH41, CWH43, GPI14, PBN1, PMT2
